# ML053

Organism: Homo sapiens
Source: Probes & Drugs

Targets (8):
- ALDH1A1 (aldehyde dehydrogenase 1 family member A1): biochemical pActivity 4.65
- AMPC: biochemical pActivity 4.3
- CYP1A2 (cytochrome P450 family 1 subfamily A member 2): biochemical pActivity 4.7
- CYP2C19 (cytochrome P450 family 2 subfamily C member 19): biochemical pActivity 4.55
- CYP2C9 (cytochrome P450 family 2 subfamily C member 9): biochemical pActivity 4.85
- CYP2D6 (cytochrome P450 family 2 subfamily D member 6 (gene/pseudogene)): biochemical pActivity 5.85
- CYP3A4 (cytochrome P450 family 3 subfamily A member 4): biochemical pActivity 4.85
- TSHR (thyroid stimulating hormone receptor): biochemical pActivity 5.1
